Factor: BRD7 (bromodomain containing 7)
Organism: Homo sapiens
Source: GTRD 20.06 (part 3 of 4)
Method: at least one ChIP-seq meta-cluster of the factor in the promoter, -1000 to +100 bp from the transcription start site

Bound genes, continued:
RAP2C-AS1, GNA15-DT, TRAPPC14, BCL6B, TMEM132B, CDV3, ENSG00000275386, ENSG00000225969, ACOX2, ANKRA2, MRPL18, AC084871.1, RALBP1, NFU1, REST, MAP3K13, KIAA0930, FAM91A1, CPM, RIN1, TMEM245, ROR1-AS1, FLYWCH2, DCP1A, ZNF775-AS1,
IDH1-AS1, RPS15A, SCRN3, MIR7111, SCML2, EIF4G3, ITGB3, ENSG00000188002, LAMTOR2, TAF4, ECHDC3, MSL1, SNORA24B, BTK, IL15RA, GRIA2, ENSG00000232480, CCDC71L, CORO1A, ZNF543, SDHAP1, CCDC122, ENSG00000283352, CNTRL, TICAM1,
GUK1, LILRA2, KIF15, SLC39A4, ENSG00000215838, AC006483.2, PKM, MCTS1, RABGGTB, FIP1L1, DDX54, EXOC1, MAGIX, REX1BD, ARL6IP1, VPS37B, FGFR4, ENSG00000158482, FAM120B, TMEM185B, RDH11, MSH3, LRFN4, AFDN, APOLD1,
KRTAP5-5, MCCC1, EIF1AX, AL121892.1, PDE3B, FAM53B, ENSG00000240429, PHF12, SNX16, GPR18, ENSG00000279180, PLXNB1, APOBEC3A, RNASE10, LOC105372165, FBXW2, PRDM1, TMEM54, ERMN, KLF6, VPS26A, ENOSF1, CLECL1P, LINGO1, MAP3K20,
TDRKH, DLG5, AC093833.1, FCHSD2, DLX6, TMEM14C, KIAA1191, ASAH1, ZNF232-AS1, PDK2, TIMP4, FEV, TSC22D1-AS1, LPIN2, COX15, SLC35G2, SNX30-DT, SERGEF, STK11, TRIP12, FAM86GP, CLN6, PHLDB1, LAMTOR4, MRPS30,
CENPO, NRSN2-AS1, LINC01844, CRTC3, SIGMAR1, AC103591.3, ENSG00000263934, NSG2, ZNF491, WDFY1, BCL2L13, VAPA, GTF3C5, ENSG00000269307, KHDC1, TUG1, SPSB1, CAST, DHCR24, CCNE1, GPR158, NR4A3, TMEM62, C1orf216, KCTD17,
H3-3A, CNOT7, SLC39A9, ENSG00000225446, TTC21B, FBRSL1, CBX6, RPL21, RNU6-466P, ENSG00000206417, OR51G1, AP003717.1, SLC66A3, CD300LB, ANK2, SPRY2, CCL23, AC013394.1, IGFLR1, DCAF17, ENSG00000272894, SNX33, MRPL48, MSGN1, LOC124903852,
TSPAN12, ENSG00000247993, FOXP4, HIGD1A, RABL3, MIMS1, UBXN2B, DYRK4, GSE1, AMN1, BEST3, APP-DT, CA13, ENSG00000196951, LILRB1, DST, VRK3, ATXN10, ELMOD2, DNAL1, RAD50, RBM14, CAMK2N2, SPAG17, NOC4L,
FTL, MED18, AL139807.1, YWHAH-AS1, FOCAD, PSMB9, TMBIM6, IQSEC2, ENSG00000244560, ENSG00000267595, EFHC1, UST, MT-TY, MYO18A, UBE2E2, AC002456.1, AOPEP, AC010761.6, CIMIP5, EHBP1L1, SPATS1, EEF1AKMT3, SMCO4, HAUS7, AP000432.1,
HTR1A, ZC3H10, NIT2, SIGLEC10, ENSG00000279689, SHC4, AC100830.2, ZDHHC14, IFT56, SIPA1L3, PIK3CB, UBA2, SLC25A20, POLE3, IQCF2, FBXL19, CEP15, ENSG00000224505, IL17D, PYGB, CLSTN3, ZNF230, MIR4710, PELI1, CNOT11,
ABHD2, ZNF800, ENSG00000262879, MCM2, COCH, SLC25A12, HPF1, ACTR6, AC093702.1, ZNF605, TTC13, KIAA0825, U2SURP-AS1, SLC2A14, AC099524.1, MATR3, ERCC3, A1BG-AS1, ENSG00000260101, RHOG, ENSG00000279964, PNO1, CRABP2, ENSG00000225193, MYOM2,
ENSG00000249141, ENSG00000249096, SPC25, LRRFIP1, B4GAT1, STT3B, SLC4A2, PLEKHM3, LMNA, ZCCHC8, FMN1, ENSG00000180071, STIM2-AS1, MAP3K12, ATP2A3, EIF2B1, LHB, ETNPPL, PRLHR, ALG12, ENSG00000218180, TBC1D2B, CLIP1, HCAR3, AGER,
KMT5A, ENSG00000272710, PLD1, C6orf47, APTX, RAB28, TRAK1, AC026202.2, AP002478.2, FBXL6, C4orf36, BRMS1, FBXO43, SRRT, PTGES3L-AARSD1, NT5C1A, ENSG00000257129, ENSG00000254929, FFAR2, INHBA, TRMT5, CLCN5, PNMT, NR6A1, MINPP1,
ENSG00000232486, GRM8, ENSG00000230521, GIPC1, TRIM41, MBTPS1, GPR161, ENSG00000234336, AP1G1, TBXA2R, GINM1, TMEM117, H2BC4, RNU4ATAC, RTKN2, SEC31A, GALNT12, CAMKK2, PIGO, MLH1, ADAM22, GPAM, AC004449.1, PHPT1, TMEM191A,
AL136181.1, MAEL, JARID2, AC079305.1, LOC105377155, CEP43, ENSG00000234571, METTL3, EIF2B3, SH2B1, RNU6-925P, ADAM8, ENSG00000231793, MTERF4, CORO2B, NLRP12, SPATA12, CFAP36, ENSG00000264187, GRIPAP1, ELANE, PGAP6, TTLL3, ENSG00000257252, RABL6,
ENSG00000268758, SH3YL1, EFCAB14, ZRANB3, ENSG00000228065, SCG2, ENSG00000158169, KCNF1, INTS13, PIGM, AL139142.1, FAHD2B, ZFYVE21, CCL3L3, MIR9-3HG, SNRNP40, ENSG00000276116, PDS5B, NFIL3, RAB8A, SPRR2A, ENSG00000231840, PPRC1, UBE2Z, WFDC21P,
GRK3-AS1, ENSG00000231392, LPGAT1, GLCCI1, ZNF280D, GON7, ZNF773, CDC42SE1, ENSG00000229947, ANKRD62, TRPC6P8, TMED3, TUBB2A, KDM6B, AP3B2, CCL2, ENSG00000215878, TAF4B, GAA, CARM1, AC127459.1, PER2, EIF2AK3-DT, CD99L2, SEC11A,
CIT, FAM162A, TRIO, ZDHHC24, PHF7, NUDCD2, TMEM63B, MUCL1, MC5R, SLC25A42, SDHA, LIMK1, ISG20, ENSG00000260148, MNT, LTB4R, ZNF875, AC009686.1, AKAP8, PCBD2, KCNC1, CD274, DLEU2, CDC37L1-DT, ENSG00000251484,
TNS2, XRN1, RAD23B, ENSG00000231160, GADL1, YME1L1, ENSG00000253603, SLC35C1, FAM110A, SLC35G1, AC007879.3, CLCN4, SEC24B, C17orf58, RNU6-220P, ASPSCR1, INHBB, H2BC8, ENSG00000251682, CCT3, DNAJB13, ENSG00000273004, MGAT4A, ENSG00000279799, DNAH5-AS1,
GPR84, OR2W1-AS1, PXMP4, GPX8, BCL11A, DHRS4L1, BPHL, AC091979.2, S100A6, FMO4, ANPEP, CCDC12, AHCY, OSGEP, LMF2, DHRS9, ZNF337, HMGCR, AL138831.2, MTX1, ENSG00000215447, MIR4797, TSR1, AC004702.1, ENSG00000238279,
PSRC1, ZC2HC1C, C11orf86, COMMD10, PPP3R1, SSB, GATAD2A, KLC1, RPL41, ENSG00000234104, TARS2, DUSP28, HNRNPK, SLC2A9-AS1, RND2, ARMC7, FAM222A-AS1, ABHD12, ARID4B, STAP2, SIX5, ADM, C12orf57, YWHAZ, POLQ,
PRPF38A, RN7SL705P, ITGA1, ALG9, AC005785.1, SETD9, PCYOX1, LINC03146, XIAP, PPP2R5B, HERC1, ADAM15, TADA2B, GRK4, MYOM3, PPA1, ARID2, MMP19, DUSP8, LINC03234, DBNDD1, OXA1L-DT, MTF1, FYTTD1, PIGN,
NTAN1, LOX, TOR4A, TRMT11, IGF2BP1, ENSG00000229228, SLAMF1, PYHIN1, GET4, MOB3A, SOX5-AS1, BRAT1, GLI2, PXK, DNAAF3, RAB11FIP3, IGFBP3, XPO6, DOK3, ITPR2, ZNF516-AS1, CNBD2, ETHE1, ENSG00000225675, ZC3H13,
HSPD1, NR2C2, CNIH3, JMJD8, TBX2, TTLL11, TMEM68, RNU6-2, SKIDA1, SYNJ1, PALB2, CHCHD10, PDCD6IP, ENSG00000223473, OTULIN-DT, AC018926.2, ARHGAP31, DNASE2, ENSG00000215156, RNF169, P3H3, APEX1, SMIM14, CATIP-AS1, ZNF337-AS1,
CHPT1, ENSG00000237273, FXYD7, CSF1R, MSR1, ASB16, ISOC2, AC087239.1, UBE2Q2, TLCD1, NCOA7, RNU6-230P, NDUFB1, ARAF, MYO6, RPL17, SMARCD2, ZNF747-DT, AP001099.1, CAPZB, SEC1P, ZNHIT1, MBTPS2, ZNF654, NKAIN1,
SYN1, PRKCB, ASIC1, ITGB2, LYRM9, AC074050.2, ENSG00000233695, C11orf71, AL135905.1, BCAS4, ADA2, AC000035.1, AP4S1, ENSG00000204055, UBE2I, HOOK2, PELP1, RGS19, TIAM1, SLA2, PUF60, ARRB2, TRIB1, SLC14A2, CD83,
LMNB1, MAP3K7, MTSS2, ELMO1, H1-9P, TAPBPL, AP003354.2, ENSG00000272273, LRRC23, ZNF250, ELP2, GPR82, XBP1, AGPS-DT, AL353622.2, CSPP1, HYAL2, DAPK2, AC015813.4, PPP1R3B, TMEM219, PIP5K1B, VPS36, NSL1, SDHAF2,
ADGB, CCN3, YBX1, STARD10, SHQ1, AL139420.2, SCAT1, GPLD1, SPART-AS1, TNFAIP1, EXOC7, GSKIP, LMAN1, AC106739.1, TST, KIFC3, CALHM2, WDR31, ZNF436-AS1, SEMA6C, LINC03023, ZSCAN16-AS1, HLA-DMA, TMEM8B, SQOR,
DLGAP4, ACTR8, RGS18, IFNGR2, ENSG00000235058, AL161772.1, CCNL1, SNW1, ENSA, AC123912.2, AL355810.1, LINC01686, RPS18, LINC00485, SORT1, AC100793.2, ZBTB37, GEM, SCAF11, NIBAN3, ENO1-AS1, AC008667.4, LRP4-AS1, SEC14L2, FABP5P3,
CHAF1A, CENPP, SRRM3, OSGIN2, RN7SL160P, SGCB, ACAT1, EML6, USP28, ARID3B, WSB1, C9orf163, VMP1, JADE2, ENSG00000227589, PCCA, SPATA13, MRPS35, USP8, HMMR, PRSS57, TOR3A, ENSG00000257379, RAB21, HAL,
FAM228B, DCP1B, AC100803.3, LINC01736, DRG2, AC008494.3, ADA, ZNF383, PHYKPL, PBX3, EDEM2, FCHSD1, VGLL4, LINC00293, MTUS2, NOS2P4, PPBPP2, ZNF710, PTTG1IP, RAD51C, TEX10, CH25H, ARRDC1-AS1, INTS11, SEPTIN9,
MIR3651, MIR6089, FBXO44, WDR19, THSD4, TIFAB, MS4A7, AP004609.1, NPPA-AS1, SIKE1, WNT1, DCLRE1B, PHF21A, TFE3, PON2, RACK1, PPM1M, SLC36A4, GPR34, CRAMP1, UBE2J1, TFAP2A, PCNX3, PLXNC1, RNU1-1,
AC007405.2, PDLIM7, SOX2-OT, MAFF, WDR27, SRGAP2B, BANF1, AKNAD1, LOC124903037, ADNP2, RPL24, ENSG00000281348, AC090360.1, TMEM183A, ARHGEF39, SLC2A1, GUSBP1, AC124067.1, ENKD1, TTI2, ATP8B4, UNK, CD99, ELF1, ZEB2,
TMEM263, AMPH, RAC2, MMP14, REPS2, PPARD, PTPN21, ENSG00000283064, CYB5D1, DCBLD2, ENSG00000235734, DCTPP1, ZBTB7C, CTNNBIP1, LINC01460, WASHC5, AL034548.1, CEACAM7, STX1A, MAP2K2, MIAT, GAB1, AC009063.1, ENSG00000215158, ACSL4,
PLEKHH1, TENM4, ZDHHC22, MIA2, PIR, CDHR2, TEX26-AS2, ASL, HIP1, PELP1-DT, RABGAP1L-DT, CTU2, ASB6, MAPKAPK5, EIF2B5, ITGB4, SPICE1, SLC25A22, MZT2A, CTTNBP2, TIMM44, FBXO33, CNR2, HSF1, PSME1,
DECR2, ZNF609, PLB1, CPB2-AS1, MILIP, ZNF232, PIK3C3, MLLT10, ENSG00000233038, PSMB7, ADH6, NONO, ADAR, SDC2, APOL1, CRIP1, ZNF623, ENSG00000277986, ARV1, AP003119.1, LRP10, HNRNPF, TRAF3, LINC01426, N4BP2L2,
NINJ2-AS1, AL133330.1, AC010205.1, NCAPH, ENSG00000230641, AC006511.4, ENSG00000228432, ENSG00000267145, IL20, PLXNA2, TRAF1, DDX60L, HLA-B, PDXDC1, HNRNPAB, AL020996.1, NPW, FXN, GOLIM4, ENSG00000221990, FAM21EP, ZNF782, AL049796.1, CPEB3, SCARNA16,
RNA5SP331, ENSG00000273272, ZWINT, AC068790.6, LINC00484, SMYD3, MIS18BP1, IKBIP, APOL2, TBC1D20, SDHAF3, TBR1, EXOC5, LINC01013, NFATC1, VSIG10, NIPA1, MAP7, PEDS1, ENSG00000278952, ENSG00000277072, ENSG00000280649, HJV, ENSG00000227775, ENSG00000177337,
PANK1, MPC2, EXTL3, DCBLD1, MIB2, SORL1, NUP50-DT, ADCY7, NCOR1, ENSG00000254240, MAVS, CKAP2, RCOR1, SACK1A, ALG2, AC087289.2, RPN2, AL121672.1, USP32, ENSG00000281501, ZNF354B, NFX1, ENSG00000259054, RCN3, NOL11,
DNAJB11, ENSG00000262304, TBC1D13, SECTM1, GNB4, DDX46, SH2D3C, ABL1, WASHC2A, ENSG00000250508, AC245014.1, CHD4, RASSF1, ANAPC11, ANKRD2, FAM20C, DCTN5, AC118755.2, ARMH3, RAB20, ENSG00000246982, ZCCHC4, CST13P, TMEM86A, P2RY8,
GABPB2, ZNF638, PPP1R18, CLINT1, PHF20, CFAP52, PDE7B-AS1, HMGA2-AS1, MSI2, NT5M, BCL7A, DDX11L2, PTPN23-DT, LOC107984643, ADAMTS7P4, CHPF, RRAGA, BCL2L11, LIG4, ALKBH5, ENSG00000197943, ZDHHC12, XPO1, TLR1, ENSG00000196266,
ANXA8L1, GAR1-DT, STOML1, ACTMAP, PTGR1, AC015795.1, RNA5SP146, CCL22, ADAM12, ZNF674, NUP43, REEP1, OTOA, ZMIZ2, AC100835.1, ZNF292, ENSG00000279827, AP005264.4, LINC01586, ENSG00000249494, RASGEF1C, LINC02614, AHNAK, ENSG00000267376, RAB35,
MIR5093, SLC25A10, ANAPC2, ENSG00000242073, ENSG00000271918, SERTM2, KLF3, RAD51D, HAAO, TXNRD1, ZMYND15, PPP1R14C, ENSG00000273340, AL137856.1, ENSG00000228816, LOC124900246, THAP1, XAF1, ENSG00000264404, SERPINI1, COPE, GPSM1, PTPRG-AS1, SYNE4, RBFA,
HPSE, AP3D1, SPRED1, BCAP31, USP13, ENSG00000248538, DNAJC3-DT, CEP112, BRWD3, ALDH1A3-AS1, DHH-AS1, ENSG00000251604, FBXO34, HSPA5-DT, RBBP4, AHSA1, TPMT, PRKAR2B, ITGB5, CBX8, PEX16, MEFV, RUFY1, HMGCS1, ENSG00000169084,
IQCE, ENSG00000273596, ALDH9A1, C1orf53, ALAD, UTP6, ENSG00000142539, TUBGCP6, UQCC6, ANGPTL4, TKT, MIR7850, RCAN3, TRMT44, NLRC5, LINC02722, GABARAPL2, DISC1, ABHD14A-ACY1, FBXO31, CRYBG1, RN7SKP114, PIGB, AC145207.7, LINC01837,
ENSG00000276470, SHB, PSMC3IP, GAR1, CD99P1, AKNA, ENSG00000267001, RIPK2, HEBP2, ENSG00000272721, BRI3, PTMS, SLC29A1, XXYLT1, ENSG00000229237, AC015819.2, FAM221B, LINC00847, LMO7-AS1, PUM2, IFT20, MYLIP, MIR3678, MPZ, MT-TH,
FUT8, TSC22D2, MRPL32, ZFAND5, ACAP3, SLF1, LOC105370777, EPC1, ZFAND6, KLHL42, ENSG00000233613, SLC35E2B, CDK6, ENSG00000257221, TET2, RHEB, UBN1, AC144836.1, XRN2, FST, NDUFS4, VARS1, CKS2, ZBED11, MIR16-2,
ELOVL6, JKAMP, HOOK3, USP25, TXNL1, DENND3-AS1, PPT1, GPT2, ACRBP, PHETA1, FBXL5, AL160290.1, PDIK1L, UBE2E3, RIN3, LINC00652, CCND3, WRAP73, CHKA, CLEC2B, MOSMO, GCSAM, GLIPR2, INPP5B, GTF3C6,
AL049597.2, HNRNPC, CDYL-AS1, ARL6IP5, RAB31, RNF168, HNF4G, REL, BRK1, PLEKHM1, COG1, PNPLA7, RPL26, ENSG00000159216, AP003119.3, CCDC175, AC092944.1, FAM86EP, AC092117.1, YJU2B, MARK2, CCDC92B, SLC25A4, ENSG00000251079, AIMP2,
VPS54, TM7SF2, FMO5, PET117, GAS7, SORD2P, AP2A1, SMARCA5, CEP63, BST2, SGO2, TTLL7, ENSG00000125695, NEDD1, XRCC2, TOMM6, TIPARP, ITPK1, PALMD, ENSG00000254610, STXBP5L, ATP6V1D, EMILIN1, CD70, ENSG00000166848,
PRH1, PLK1, NLGN2, WAPL, SH3BP1, CENPN, HSPA6, MRPS7, ENO2, SNHG7, LOC101927018, CHRAC1, COX11, ENSG00000254536, ENSG00000226355, DPH5, YARS1, GATD1-DT, ENSG00000261884, ENSG00000253853, DNM1L, ENSG00000279334, NETO2, IL10RB, FAM157A,
TRGV8, HK2, ZNF213-AS1, CLCN6, MT-TA, KSR1, NAA50P2, ENSG00000250061, CAP1P2, ENSG00000266718, PHC3, FANCG, E2F6, ADGRG5, CD63-AS1, ENGASE, GSDMC, DIABLO, GDAP1, MAPRE2, ENSG00000159239, AC123768.2, ENSG00000256972, TP53I13, GRINA,
TGM2, NDFIP2, ERAP1, CD163L1, FOSB, MCM9, ENSG00000213888, TRERF1, AC017104.1, ZFP57, CBR3-AS1, NIPAL1, SLAMF8, KIR3DX1, ENSG00000224467, BID, LINC01623, GRK5, AFG2A, PALLD, SUCO, ZDHHC20, PDE4A, DUSP6, HOXC4,
EFNB1, ENSG00000279174, CFAP99, KHDC1-AS1, CRACD, MACO1, AL357127.1, SMC4, ARHGAP27, UFSP1, SLC36A1, GID8, ANK3, ZBED3-AS1, TMCO6, LINC01134, DDX11, COX6CP5, CHAF1B, ACTN4, EHD4, ENSG00000279229, EXTL1, STEAP2, IL16,
EIF1B, SIAH2, ENSG00000197099, PTPN1, DDX25, ATAD3A, ATG9A, LAMP1, AADACP1, AL136301.1, RHBDD3, MARF1, NPAS1, VHL, TSSK3, BCDIN3D-AS1, ENSG00000279320, LENG8, NAGK, ENSG00000266969, PPM1L, MROCKI, NDFIP2-AS1, LOC100421259, SLC7A7,
DEFA4, ENSG00000268107, GPNMB, ENSG00000273189, ENSG00000230021, ENSG00000237945, CALCOCO2, VASH1, HAUS6, ZNF699, DOCK8-AS1, ENSG00000279886, PDGFC, ADD3-AS1, ACVRL1, BICRA, LCE3A, ZNF821, CASZ1, MRC2, GNB1, CNKSR3, APLP2, PCYT1A, LINC01703,
TACC1, NPDC1, FOCAD-AS1, CA11, AC025766.1, ATP5F1A, TRMT6, CMTM6, GAS2L3, ENSG00000237436, BASP1-AS1, AL138966.2, TP53I11, ENSG00000280422, C10orf143, ENSG00000225422, CETN3-AS1, NEUROD4, ARHGAP44, KREMEN1, ZBTB39, ENSG00000273432, PCLAF, FXYD2, ENSG00000250264,
PIP5K1A, AP3B1, MPP1, ENSG00000255507, SH3GL1, ZNF717, ADAMDEC1, RNA5S12, B3GALT9, EPOR, SMIM10L1, NCOA1, ENSG00000245750, ENSG00000272172, GLYATL1-AS1, ABCB9, AC078802.1, PREX1, KRT13, SVOPL, EPB41L2, PDK3, PHF11, THAP5, PLXNB3,
MYL4, ENSG00000268267, RAB7B, LNPK, MIR5708, ELK4, H2BC14, SNX13, MAN2B2, AC244034.2, ASAP2, ZCCHC2, MS4A3, PSMB10, MT-ND1, LINC03011, GPR62, DNAJA2, FCRL4, DBIL5P, BHLHE41, ZDHHC21, LINC00620, MAN2A1, PIGH,
RFESD, ENSG00000269588, ENSG00000269139, ENSG00000226098, LINC03140, PPP1R3E, BMS1, ENSG00000233871, ENSG00000272259, DENND5A, HAS2-AS1, GTF2B, ST7-AS2, SMNDC1, TEP1, EFTUD2, UTS2B, MLLT3, ENSG00000212127, KRT18, CRLF1, PGGHG, LOC105369147, ILDR2, RET,
CDR2, AL122008.1, AC084398.2, GAPT, AC005323.1, KITLG, AC083880.1, IGLV3-21, ITGAM, CAD, POLD3, VCF1, STK40, DRC12, USP42, TMED2, ENSG00000254732, SLC35A3, UBE3C, PWP1, MXI1, BBOX1, LOC102723305, RNU6-1262P, AP003419.3,
PRPF19, ENSG00000187534, GNG5, WNT7A, TRGV2, NQO2-AS1, ENSG00000230310, SGK1, HMGN1, AC012313.9, PLCH1, NEUROG3, SF3B2, ENSG00000251537, MARCHF8, RIMS2, AC005224.1, RAB29, ENSG00000280400, ELOVL2-AS1, CHID1, RALGAPA1, EGR3, COMMD7, TRAPPC6B,
SMCHD1, AL139288.1, ABHD16A, FIS1, ENSG00000251161, AC008115.1, STXBP1, CD79B, RNF115, STAG3L4, NGF-AS1, EGR1, ENSG00000233529, ZNF839, LOC101929657, AL139384.2, TRNAU1AP, ENSG00000257818, NECTIN2, UBE2D1, TMEM187, TOB2, NKTR, PACSIN2, ING2-DT,
RACGAP1, BAIAP2-DT, PTDSS2, CLDN1, ENTR1, ATP2B4, EXOC6, SAMD3, MAPK12, TFAP2C, SLFN5, KIDINS220, GALNT18, PDE7A, KIAA0319L, ISOC1, DCSTAMP, ABTB2, ENSG00000266865, PRKCE, SMAD6, ZC3H12A, RN7SL741P, CEP57, EOLA1,
DLG1, PTGER4P2-CDK2AP2P2, ALG1L2, ARL5C, IGFBP6, AL645924.1, ABL2, ENSG00000248986, FAM216B, LINC01251, TUBB4B, CPEB2-DT, VSIR, WDR43, MCRIP2, ITGB2-AS1, RAD52, PTPN14, RASGRP2, ENSG00000257327, SNX25P1, STRN4, MAP3K11, HADHA, RGL4,
AL359979.1, FN3K, LINC01864, ZC3H15, FXYD6-AS1, DNAJB6, SWAP70, AK4, RECQL, ATF6B, PCDHGA4, TMEM45A, LOC105369167, EIF1AD, RMP24, IPO8, ENSG00000228687, NHEJ1, RLBP1, AC067751.1, DAB2IP, UBE2Q1, ENSG00000235888, CACNG2, ARL3,
RABAC1, PKIG, ZNF580, LINC00869, S1PR5, RTP4, HMGN2, ZKSCAN3, ZMYM6, ENSG00000275630, PPP2R5CP, FUOM, PSCA, NOC2L, ENSG00000274430, LINC02482, SEC23A-AS1, DMXL1, TRIM11, PAX9, FCRL2, RFX1, CKB, SNORD1A, RIGI,
AC090922.1, BHLHE40-AS1, BAK1, TAL1, COX6B2, STOML2, LOC100507562, SPOP, ZSCAN18, AC015849.2, NFE4, PARP3, TTLL12, MACIR, RTN4RL1, MT-TL2, LRRD1, MIR5588, JRK, LSM14B, NUP62, FGFBP3, ZBTB38, DNAJA1, AC074194.1,
ACAD9, HLA-F-AS1, MBD4, THOC3, AC245014.3, ST8SIA5, SEC61A1, HABP4, ENSG00000258665, VPS26B, POGK, DBP, NLRP2, MAPK6, ENSG00000231566, FLVCR2, ZNF564, GNPAT, ENSG00000260282, RSPO1, SH2D7, ICMT-DT, AC243571.2, ADAMTS14, TRGV3,
CST7, LCA5, PPM1H, IFI6, LINC02458, STK4, ENSG00000250666, TLCD3A, ENSG00000247570, LILRA4, ENSG00000256825, KCTD18, SLC17A5, GMDS, GARIN3P1, ENSG00000261017, AC104662.2, ENSG00000220377, ENSG00000278822, RINT1, ENSG00000229927, PRMT5-DT, C11orf68, MAFG-AS1, RAPGEF1,
MIR1302-3, L3MBTL4-AS1, DIAPH1-AS1, ENSG00000235020, CHIC2, LINC02914, ENSG00000269961, SLC46A3, KIAA1958, BOLA3, ABCC3, TRAPPC11, IRAK3, BATF3, SVIL, AIPL1, ENSG00000260774, UFD1-AS1, AMPD2, IFI16, RPL36AP34, CAB39, ENSG00000270761, ANKRD13B, MARCKS,
DGKE, AC002091.1, STOM, CILK1, CCDC7, GLTP, MIR5696, NUGGC, JAG1, CCNI, DNM1, ZMYM4, ENSG00000278200, UBE2V1P4, ENSG00000270591, USP53, CHROMR, TMCC1, AC069213.1, FANCI, LINC02218, MTAP, JUND, MIR3202-2, MESTIT1,
ADGRG3, AC091493.1, ATP6V0B, MIR7-3HG, TLR5, SOS2, LRRC61, VAMP1, LTA4H, RNF207, SRP72P2, AC099811.5, PNPLA6, EXOSC8, GIMAP6, IL1RN, ITPKB-IT1, ENSG00000272888, TAP2, ZNF488, GGA2, ERMARD, EPB41L3, BSN, PACSIN3,
SMAGP, AC004908.2, ENSG00000250346, CCDC38, UAP1, ENSG00000279602, TRIM26, KCNAB2, LOC101929408, CCNJL, SIGLEC5, SMPD3, ENSG00000205361, TMEM263-DT, ZNF251, AC069148.1, WFDC3, AQP3, ENSG00000256206, LAMC1, KTN1-AS1, TMUB1, SLC2A12, EDEM1, CERS2,
ENSG00000267395, SLC27A5, PICALM, PMPCA, GOT2, CCDC144NL, ENSG00000272562, TNIP2, KCMF1, ANKRD35, SEPTIN8, AC131159.1, CCDC91, GIHCG, WDR47, RNU6-563P, COA8, SF1, DEPDC4, HEBP1, APBB2, HHATL, UQCRFS1-DT, SLC26A9, LMO1,
HCN3, DLGAP1, CALU, SMPD4, SLC17A6, MTMR10, ELP3, VTA1, RABEPK, KBTBD8, ENSG00000279605, MIF4GD, DCTN6-DT, NCKAP5L, C9orf78, ACP2, GGT7, TEPSIN, RNU2-8P, GRK2, UBE2V1, ATOSB, AGBL5, ENSG00000230820, NDUFV2,
LINC01359, CARS2, DPY19L3, CYP19A1, SMAD4, SCAT8, MIR762, REEP5, DEPDC1, SLC22A16, SNORD45C, SNX10-AS1, FAABTP, CLTB, HSPB6, RBM5, POLR2J3-UPK3BL2, DCAF4, GMFG, FXYD5, MYO1B-AS1, LOC124906379, TIGD3, FYRD1, MNMIP1,
AC084876.1, PHF10, PEX5L, LARP7, CTSV, MAPK9, C1GALT1C1L, HESX1, SLC25A19, ST6GAL1, RASSF1-AS1, CD82, DENND6A, SYNCRIP, EPHA1, LRRC49, LINC02377, SSR4P1, ARHGEF7, ENSG00000279140, NOTCH2NLA, OPRM1, C20orf203, ENSG00000186184, VPS37A,
ASB16-AS1, THAP7, RNASEH2B, ENSG00000204860, LRRC27, ENSG00000228589, CCDC117, USF1, ATG12, MPND, LOC101928053, ABHD14B, NIPA2, MALT1, CNN1, ELOA-AS1, FPR2, CLCN2, AC091212.1, ARHGEF11, MAP2K1, TMEM91, U2SURP, MRPL40, CIRSR,
EIF2S1, ZIC2, COP1, ENSG00000256681, PIGS, RGMB-AS1, ITGB3BP, ENSG00000230155, SLC2A13, GATM, RAB40C, AC026124.2, IRF2BP1, SLC39A13, PCBP1, PRKN, DRAP1, RBM7, NPPB, SLC2A9, LPAR6, ENSG00000226149, FHL1P1, POLD2, LOC124900193,
TXNDC12, OPA1, KYAT1, TFEC, TCERG1, CUX2, STAG2, MINDY2-DT, SLIRP, RAB5IF, C16orf95-DT, HSPE1-MOB4, AL109614.1, LGALSL, RFX8, WDR53, ENSG00000267750, CR1, TMBIM1, ENSG00000269800, MAP1LC3B2, ZBTB12, AC139149.1, ONECUT3, PIAS4,
MIR1915, SUSD1, FKBP5, POLE, HECW2, TERF2, AP001172.1, C11orf24, CHCT1, PRKAG2, FBXO41, ENSG00000179082, LUZP1, HADH, LDLRAD3, NCOA2, DDX49, PTPRC, INTS14, PGM5P2, DUSP2, SLAIN2, MTA1-DT, FBXO46, LOC101927609,
CNTD1, UBE2F, NIPBL, WBP1, CCDC110, CDK5RAP3, ARHGEF10, TATDN3, KCTD20, ENSG00000275084, RFTN1, ING5, OTUD7B, P2RX6, EI24, SPC24, ADSL, TBL2, SNHG12, ENSG00000226803, RCAN1, METTL5, RAB30-DT, SACK1G, SCAMP5,
A1BG, ENSG00000258957, NFIA-AS1, PMS2, MRPL39, COPZ2, AC233992.3, SHANK2, GPR141, NFKBIB, PRR12, NUMA1, ANKRD63, AC079015.1, ALYREF, WAC, STX18, LOC100129844, AZGP1P1, NEK5, PHC2, HNRNPA1P70, AHI1, HEXIM2, COX6CP14,
RGL2, UGCG, SNRPN, TMTC4, STEAP2-AS1, SERPINB1, FGF9, DRD3, MYNN, ABT1, PAK1, B3GNT8, FN1, TIMP1, RPL21P92, RNASE3, HINT3, HIPK1, CREB3, ENSG00000231764, SLC60A1, B4GALNT1, ATP2A2, LINC02356, PRH1-PRR4,
CDK5R1, PPP2R5E, RNU6-559P, PCMTD1, SELENOI, ST3GAL4, HCP5, TMOD1, TBC1D5, TIGD7, PRIM1, CTR9, RUFY4, ODF2, ARL2, SYNE2, ABHD1, ANKRD40, PPEF1, CFAP418, FITM2, BATF, TRIM13, AC010547.2, AC136475.7,
TRIM25, AC048383.1, CCNE2, ENSG00000251317, ENSG00000247373, CLDN6, VPS45, DCAF13, TBILA, SEMA3C, VPS35, ENSG00000272081, ENSG00000241990, AC092068.1, ELF5, ZC3H7A, PPP2R3C, CNNM2, MIR188, MORC2, PCDH9, LOC124905119, ADAP2, ENSG00000259984, AC068418.1,
ENSG00000253698, DHRS4-AS1, PPARGC1A, ZC3H6, SCUBE1-AS1, FFAR3, SNX8, ENSG00000225511, U47924.3, KIAA1217, KLHL27, ISCA2, BEND3, CDK7, RABL2B, SPATC1L, PAOX, POLR2B, ENSG00000280530, STARD5, ANKAR, AC134349.1, ENSG00000270299, KANSL2, DOCK11,
GPRC5B, TIGD2, ENSG00000223768, USP49, RTN4, C14orf93, NFIB, LARP4B, RBM26-AS1, CLCF1, TRAF3IP2-AS1, POLR2J2, DGKD, ENSG00000258051, SLC28A2-AS1, ARFGEF3, ENSG00000245322, EPAS1, RPGRIP1, TMEM14B, SLC16A3, TRIM23, DOK1, LINC02552, RSAD2,
ENSG00000213204, PSMF1, HS1BP3, BUB1, MRPL54, MAP7D1, GLMP, STX6, DPP9, H2BC26, RNA5SP196, RPS14, BRD7, ENSG00000236333, RLIMP1, HERC4, ENSG00000250999, POLR1E, POM121C, C1QA, AL450344.3, KANSL1-AS1, CRX, ENSG00000244036, CRAT,
BKGD, TRBV14, PPP1CC, DEFB1, B3GLCT, CHD1, PXN, POLR2J2-UPK3BL1, ERMP1, TRAF5, C1orf21, ENSG00000228757, LOC100506235, NOXO1, SCNN1A, CLOCK, ENSG00000255286, NAMPT, CEBPG, CSRP1, VTI1A, MADCAM1, CASC11, ENSG00000273734, PSMD2,
FRG1-DT, MEMO1P4, ENTPD3-AS1, SUN2, ATP6V1H, DIP2B, CFAP107, AC010327.5, AC131971.1, RNF170, AP000777.2, SLC36A3, ENSG00000154874, MIER3, PPIF, RHOXF1-AS1, ENSG00000264148, BTF3L4, ENSG00000231154, IL33R, ENSG00000277469, STK35, ARHGEF1, LOC124904695, SLC15A3,
UBA5, SATB2, NT5DC2, ZFX-AS1, MYPOP, USP45, PLD6, APOBEC3D, DAPK3, DUSP16, SELENOH, MIR124-1HG, AL365295.1, ENSG00000224366, ASRGL1, TMEM50B, HERC5, AC139887.1, RPLP1, CHKB-CPT1B, BCO2, LINC01549, MIR1538, RNU6-638P, TGIF2,
RASA4, DENND10, MCPH1, C1orf54, ENSG00000229539, AP2B1, JPT1, AASDHPPT, KMO, CFAP53, TRAPPC5, ENSG00000263627, MRPS18B, SZRD1, RN7SL337P, LRP12, RANBP17, MGLL, AC004803.1, CD48, MRRF, EDRF1-DT, ENSG00000250622, NGFR, ENSG00000267737,
MARCHF3, LINC02583, LOC124907978, LRP8, NUP107, CAMTA1, SP110, LOC124904613, PSME3, SNHG21, ACAD10, TEN1-CDK3, MIR3190, ENSG00000270177, RPL13P, PRR16, ENSG00000271853, TNS2-AS1, GPRACR, TNFSF13B, GDF15, MPHOSPH9, MIR574, TFG, PCBP1-AS1,
HIBCH, ENSG00000279410, REXO2, AC007250.1, SQLE-DT, COQ8B, TRMT13, ACAD8, ZNF395, FTO, ZNF425, GCLM, CRYL1, ENSG00000223725, SMPD2, TXNDC5, RNU6-1227P, OAF, CRADD, ENSG00000233547, PDCD2, TM4SF1, MAP4K3, NUP153, SANBR,
GDF11, TTC7A, PDGFA, ACSL6, YTHDC2, BLMH, ENSG00000243368, MIR210, LOC124903523, LTB4R2, SLC4A11, OPTN, GCLC, AC011773.1, ANAPC4, ETS1, RTN4R, RAB1A, SHKBP1, ZNF343, MRTFA, TMEM229B, PPP3CA-DT, ENSG00000258941, MIR30A
